Factor: Gata1 (GATA binding protein 1)
Organism: Mus musculus
Source: ChIP-Atlas target genes
Method: ChIP-seq peaks within 1 kb of the transcription start site, averaged over public experiments; at most 1,000 genes are listed

Genes ranked by mean peak score (1000):
Znfx1, Nfe2, Tmcc2, Lyl1, Fpgs, Zfp207, Trim10, Crlf3, Cpox, Art4, Clcn3, Tal1, Mfsd2b, Ppox, Hmbs, Mylk3, Pheta2, Sde2, Vamp8, Npc2, Isca2, Ctse, Tedc2, Tmem86b, Got1,
Epor, Snca, Mrps17, Cmas, Hscb, Chek2, Rabgef1, Atg4d, Depdc1b, Ccrl2, Ddx41, Ank1, Zdhhc24, Rac2, Actn3, Spta1, Stom, Sptb, Pigq, Eftud2, Dnaaf19, Tbcel, Psat1, Tcf3, Tnfaip1,
Ift20, Lpin2, Trim56, Rusf1, Ifrd2, Gid8, Alpk3, Ahctf1, Ints2, Macir, Tspan32, Erln, Psme3, Slfn14, Gp1ba, Clta, Ttc32, Icam4, Tcp11l2, Gypa, Stk40, Zfp426, Hint1, Steap3, Tex30,
Zpbp2, Frrs1, Pemt, Tmod3, Lcmt1, Tmx4, Iba57, Otud5, Rasal1, Ppp1r15a, Nfe2l2, Smim3, Gpn3, Fam216a, Diaph3, Rpl10a, Cox7a1, Smim11, Ddx24, Isca1, Sspn, 4930503B20Rik, Srsf1, Cables2, Dnpep,
Kel, Apeh, Rfesd, Gmps, Slc25a23, Pik3r2, Pcgf1, Fth1, Fbxo42, Cep70, Klf1, Irf9, Insig1, Tnfaip2, Arid1a, Asmt, Slc38a5, Ptdss2, Ublcp1, Dnajb2, Lrwd1, Alkbh4, Pop7, Rala, Ttc13,
Arv1, Tmx1, Flt3l, Lsm4, Srcap, Oasl1, Asb6, Cxcl5, Man1b1, Mphosph6, Prcp, Ddias, Fbxo11, Mboat1, Nt5c3, Pak3, Wsb1, Acp5, 6030468B19Rik, Lonp2, Zfp385a, Jsrp1, Tnfrsf14, Rogdi, Uros,
Wnk4, Pigv, Specc1, Ms4a20, Fam169a, Ldb1, Pofut1, Plagl2, Gdpd1, Tdpoz3, Slc29a1, Nyx, BC003965, Tnpo1, Unc13d, Slc30a10, Utp6, Gabarap, Eif3d, Nxpe4, Ces2g, Gpr141, Uba7, Mcrs1, Rpl37rt,
Xrcc6, Desi1, Lmo2, Pkd2l2, Brk1, Cyb5b, Tfr2, Samsn1, Pcmt1, Plekha4, Hemgn, Commd1, Tyw1, Sbds, Ticam1, Stbd1, Ccdc85c, Mcph1, Tmpo, Zrsr2-ps1, Txnip, Trim29, Eloa, Slc16a10, Ccng2,
Elf1, Zcchc9, Tspan14, Abcg4, Wbp4, Urod, Spty2d1, Taok3, Herc1, Fbxo5, St7, Ostn, Ptgdr2, H2-Eb2, Lrrc39, B3gat1, Trib3, Slc40a1, Ciz1, Tom1l1, Daam1, Capn1, Nlk, C3ar1, Thnsl1,
Enkur, Rab5c, Eif2s3y, Artn, Stam, Rfc1, Ninj1, H4c18, Zbtb7a, Rab3il1, Xrcc1, Mvk, Mmab, Slc14a1, Il1rl1, Rom1, Degs1, Mllt3, Psmc6, B9d2, Alox12b, Cish, Tecr, Crk, Ssbp3,
Lbr, Pacsin2, Ap1m1, Susd1, Havcr2, Pinlyp, Galk2, Cops2, Mtfr1, Scarb1, Ripk2, Cuedc2, Ddx39b, Rbp2, Rhd, Ube2l6, Epb42, Slc39a8, Cdk19, Slc25a51, Cd274, Tspoap1, Mbd1, Top2a, Amd2,
Amd1, Scrn2, Cd200r4, Pycr2, Hhex, Aqp8, Unc45a, Gas1, Nudt18, Aldh9a1, Dnajb6, Pdia2, Adam5, Dctn6, Ankfy1, Slc26a11, Sgsh, Cdh19, Psg16, Mrpl52, Me2, Arrb1, H4c1, Krtap6-3, Snupn,
9430038I01Rik, Slc6a9, Celf2, Fxyd1, H3c1, Kif2b, Ssr1, Cs, Lpar5, H2bc15, H2ac15, Ddx19a, Nfyc, Ikzf4, Inf2, Atp6v0a1, Paip1, Mrps18c, Helq, Psmd9, Vmn2r55, Add2, Ctcf, Itsn1, Cryzl1,
Acsl4, Hba-a2, Hba-a1, Ddx56, Znhit2, Xpo5, Polh, Serinc4, Hypk, Inhca, Katna1, Mgat4b, Parvb, Gnas, Arf5, Spopl, Lims1, Foxp2, Mbnl1, Slc16a13, Kcne3, Cab39, Ddb1, Zc3h6, Prxl2a,
Ca1, Aldh3a2, Smad5, Depdc1a, Mrpl11, Gsk3a, Srebf2, Zfp655, Arl4a, Ly6l, Hectd1, Itga2b, Dytn, Tmem250, Tyr, Pabpc5, Ap5s1, Clca3a1, Rsrp1, Tars1, Zwilch, Rpl4, Parl, Hdac7, Ndufs2,
Add1, Rbm39, Trim34a, Atf3, Ino80c, Herpud1, Dstn, Asic4, Vgll4, Stau2, Cops9, Zic4, Fanci, Gse1, Wwp2, Cimip2b, Slc25a21, Ostc, Mill1, Pus7l, Irak4, Zc3h4, Por, Tmc6, Blvrb,
Zfp706, Emc9, Cmip, Nme8, Calm2, Casp9, Amdhd2, Slc4a1, Ehbp1l1, Fhdc1, Rab13, U2surp, Tsn, Smim14, Runx1t1, Dtwd2, Sec61b, Alg2, Fech, Dcaf11, Zfp146, Pdhx, Apip, Rps27rt, Sack1d,
Rab5a, Pabir1, Grin2d, Cox16, Tas2r134, Rgs18, Mri1, Ptpre, Slitrk3, Rapgef6, Trappc9, Csf2rb, Fn3k, Snx22, Sars2, Mrps12, Tbc1d15, Traip, Gadd45a, Mcur1, Rsrc2, Kntc1, Soat2, Acin1, 1700123O20Rik,
Tubb4b, Pik3cd, Wdr73, Atf1, Hnrnph1, Gata1, Ddx23, Ndufa9, Slc44a3, Ppp1r8, Fbl, Nop53, Cbl, Mcm7, Ap4m1, U2af1, Mapk6, Cep57, Tbc1d24, Abcb4, Zbtb5, Kcnj10, Asl, Rab8b, Gm45871,
Dazap1, Dusp18, 4921536K21Rik, Matcap1, Plekhm1, Zfyve27, Ints9, Hmbox1, Ap2a1, Zfp710, Btg2, Manbal, Zfp790, Gria3, Aacs, Cactin, Or4a67, Foxo4, Gna15, En2, Slc43a1, Kctd7, Tm7sf3, Gtf2a1l, Shld1,
Usp48, Arl6ip1, Xxylt1, Inka1, Zfp607b, Tfpt, Prpf31, Ccar2, Evi5, Cep55, Mybl2, Ermap, Pbx4, Slc2a9, Krtap5-25, Tfpi, Ncbp3, Mtf1, Tfam, Gp5, Tmem59l, Arsa, Sft2d1, Adpgk, Gorasp2,
Pkig, Cops4, Gnl2, Stk25, Ptrhd1, Cenpo, Plin3, Spns2, Tef, Or8g2b, Rpl13, Ccdc117, Kbtbd7, Spi1, Slc35b1, Or8b43, Rpain, Nutf2, Sp2, Bclaf1, Pgls, Ccdc82, Galm, H4c12, H1f4,
Recql, Golt1b, Pfkm, Mon1b, Fam20b, Rab40c, Tnk2, Fam227a, Psmb2, Slx4ip, Cct2, Slco1a5, H2bc6, Lilrb4b, Atl2, Rpl10, Abcb6, Ddt, Asb1, Dcpp3, Cacna1c, Mt1, Tspo2, Sowaha, Baz1a,
Cyrib, Picalm, Ppp1r13b, Alx4, Calr, Rnf19a, Xrcc4, Tmem167, Hspb9, Rdm1, Hbb-bs, Hbb-b1, Hyou1, Lamp5, Sumf2, Pskh1, Rftn2, Phf5a, Aco2, Pla2g15, Padi4, Usp10, Tmprss9, Carmil3, Nup85,
Cdh26, Fadd, Zfp846, Zranb3, Nup35, Dpp8, Strip1, AU018091, Pkd1l3, Abcg2, Tbccd1, Dnajb11, Grap2, Zfp524, Fiz1, Slc7a5, R3hdm1, Kdm3a, Metap2, Dennd6b, Dtnb, Gpr146, Rnpc3, Avpr1a, Zp1,
Natd1, Rybp, Dnaja3, Dgkz, Srp54c, Srp54b, Akap8, Poc5, Hprt1, Ift46, Mrps25, Rpl8, H4c17, Icam2, Abcc6, Set, Pafah1b2, Exd2, Tprg1l, Tmem101, Hif3a, Rec8, Ube2v2, Srsf10, Oxsm,
Spdya, Smndc1, Glo1, Siva1, Fxn, Slmap, Tmbim6, Akap17b, St3gal5, Mark4, Vps37b, Cdca7, Ypel5, Ip6k2, Actl6a, Anks3, Dnaaf8, Pcyt1b, Mrps14, Il1b, Snrnp25, Lck, Acot11, Slco2b1, Rhox8,
Grm4, Cbx4, Tbc1d10b, Mylpf, Gpx4, Atp5mf, Ero1a, Pank4, Sp1, Creld2, Alg12, Zzz3, Slc2a3, Ghdc, Nfatc2ip, Hnrnpl, Lta, H3c15, H3c14, Zfp553, Prss51, Or14j1, Tmem258, Fen1, Ypel3,
Serbp1, Mef2d, Dctn2, Gfap, Tfdp2, Khk, Cryba4, Hsd17b7, Casp14, Dnajc19, Lrat, Fam222b, Mrpl15, Arhgdib, Pwwp3a, Dnajc16, Hnrnpr, Sik3, Fcgbp, Psmc3, Nt5dc3, Mki67, Kctd9, Cdca2, Arr3,
Wdr13, Eif4ebp1, Mpnd, Slc12a6, Ano2, Pros1, Zdhhc6, Vti1a, Map2k2, Plvap, Hsd3b3, Sfpq, Slc68a1, Rbm27, Scaf8, Stk3, Zbtb12, Pkhd1l1, Wipf2, Ndufa13, Crem, Immt, Pik3r1, Uqcrq, Lrp8,
Isyna1, Sema4d, Hoxd8, Dynlt2b, Slc17a4, Kri1, Tada3, Arpc4, Pnn, Emp2, Med13l, Serpina1b, Ccnk, Il9r, H2ac19, H2ac18, Tbca, Rps29, Srgap2, Fam72a, Usp15, Tnfaip8, Smpd1, BC048403, Pprc1,
Dars1, Stap2, Gria1, Zfp512b, Setd3, Adamts3, Pgm2l1, Zwint, Phykpl, Sfi1, Aldoa, Sema3g, Tlnrd1, Rlf, Parn, Hic1, Pcbp2, Atf6, Usp17lc, Armc1, Bach1, Scamp4, Adat3, Serac1, Gtf2h5,
Gpr174, Ctps1, Siglecl2, Shq1, Abhd15, Hacl2, Cflar, Atat1, Ppil4, Sstr4, Pdss1, Mynn, Zcwpw1, Mepce, Lypd8, Ikbkg, Fam3a, Dynlt2a2, Dynlt2a3, Icmt, Pip5k1b, Abhd4, Dgke, Gga1, Sulf1,
Elovl1, Mrpl44, Wac, Rbbp6, Zeb2, Mocs1, Fabp9, Neurl3, Fam76a, Trex1, Etfdh, 4930579G24Rik, Polr1f, Asap1, Zfpm1, Amfr, Cdc37l1, Utp15, Ankra2, Nek7, Coq10b, Coro6, Lmbr1, Abi1, Rabep2,
Rest, Mto1, Unc119, Gapvd1, Lrp10, Itgal, Slc41a3, Chd1, Ubash3b, Rbm12, Cpne1, Zfr, Ormdl3, Mcat, Nono, Hmgxb4, Rnf123, Osgep, Apex1, Tbl3, Gins4, Dclk3, Vps33b, Ttc39a, Pbld2,
Hnrnph3, Tcaim, B4galt3, Ahcyl2, Abhd8, Card6, Brd7, Pfdn2, Nit1, Tecpr1, Ccdc97, Fam178b, Axin1, Zfp763, Mat2b, Arfip1, Slc51a, Septin1, Muc16, Psmc4, Tspan13, Plekhg5, Abl1, Rbm15b, Rhbdd3,
Ewsr1, Rps6ka1, Nicn1, Ndufs5, Vars1, D17H6S56E-5, Mst1, Dcpp2, Usp18, Hlcs, Hmgn1, Tigar, Zbtb39, Pdcd2l, Ccnt1, Btaf1, Ermardl2, Isoc2a, Fbxo36, Rraga, Ndel1, Styxl1, Mdh2, Gm10509, Cdyl,
Wdr37, Fam219a, Dnai1, Ddit3, E2f1, Tcte3, Acaa2, Sco2, Cnot3, Zfp949, Senp1, Nr1h4, Lsm6, Myl4, Golga5, Cdc27, Trmu, Tmem234, Eif3i, Kif2c, Serf2, Cpsf1, Nsmce1, 4931422A03Rik, Ing1,
Hif1an, Cd22, Cmtm6, Borcs5, Arhgef1, Gm7244, Mnat1, Klhl24, Cltc, Wdr20, Serpina1a, Nbn, Wdtc1, Jun, Dgat2, Chchd2, Cda, Tespa1, Uri1, Ttc4, H4c3, Ppp1r10, P2rx1, Llgl1, D030056L22Rik,
Ifna6, Inafm1, S1pr1, Iigp1, Ccdc81, Stau1, Map3k2, Pelo, Gm1527, Scgb2b3, Zfp39, Fuom, Qrich1, Pdk1, Mea1, Klhdc3, Asxl2, P2ry14, Nudcd3, Txndc11, Eif1b, Abcc3, Cutc, Cox15, Larp1b
